meso-butanediol biosynthesis II
Saccharomyces cerevisiae, YeastCyc, ConsensusPathDB

Genes (1):
- BDH1 ((R,R)-butanediol dehydrogenase)
